Organism: Mus musculus
Source: Gene Ontology annotations
Aspect: biological process
Evidence codes: IMP mutant phenotype

Genes annotated directly (1):
- Sox9 (SRY (sex determining region Y)-box 9): acts upstream of or within, IMP PMID:24191021

Further genes annotated to more specific terms (6):
- Ctnnb1 (catenin beta 1)
- Wnt2 (WNT family member 2)
- Pdgfra (platelet derived growth factor receptor, alpha polypeptide)
- Bmp4 (bone morphogenetic protein 4)
- Wnt2b (wingless-type MMTV integration siteWNT)
- Tnf (tumor necrosis factor)

GO term: regulation of branching involved in lung morphogenesis
Any process that modulates the rate, frequency, or extent of the process in which a highly ordered sequence of patterning events generates the branched structures of the lung, consisting of reiterated combinations of bud outgrowth, elongation, and dichotomous subdivision of terminal units.
Identifier: GO:0061046
Parent terms: is a regulation of morphogenesis of a branching structure; is a regulation of morphogenesis of an epithelium
Regulates: regulates epithelial tube branching involved in lung morphogenesis
Child terms with annotated genes: lung induction (3); positive regulation of branching involved in lung morphogenesis (3); negative regulation of branching involved in lung morphogenesis (1)
